Organism: Homo sapiens
Source: Enrichr library Rummagene signatures
Set type: gene sets mined from supplementary tables of open-access papers
Resource: https://rummagene.com/

Labelled down (68):
DCN, MDK, HOXD10, RETN, MIA, FOSL2, FOSL1, ZEB1, EGFR, IL5, SMAD4, LEP, GLI3, MZF1, HOXA13, TGFB3, MED23, ERBB4, BMP10, SOX10, TFAP2B, ACSL5, BRD2, TXNIP, TP63,
TNFSF12-TNFSF13, IGFBP5, SMAD3, TNFSF12, MECOM, DICER1, CXCL12, ERBB2, SHH, VTN, AFP, COPS6, ZNF217, HIPK2, CIP2A, VIM, ARHGAP24, PTGER2, ETS1, SYVN1, GLI1, MXI1, IRF2BPL, SGK1, PDE4D,
LRRC26, TGFB1, HGF, GNRH1, TNF, ITGA6, GDF2, SND1, GAS6, SNAI2, CTNNB1, TCF21, F2, NTN1, NRF1, FBN1, AGT, ACVRL1

Gene list: PMC3806867-pone.0077232.s005.xlsx-commonly Down Vs 2D-Unnamed 0
Study: PMC3806867
